thiocyanate metabolic process
Homo sapiens, Gene Ontology annotations

The chemical reactions and pathways involving thiocyanate, the anion of thiocyanic acid, a toxic cyanide derivative commonly formed as a by-product in the production of gas for fuel, coke, and substances for chemical industries.

Identifier: GO:0018969
Synonyms: thiocyanate metabolism; thiocyanic acid metabolic process; thiocyanic acid metabolism
Parent terms: is a sulfur compound metabolic process
Aspect: biological process
Evidence codes: IEA electronic annotation

Genes annotated directly (3):
- MPO (myeloperoxidase): involved in, IEA
- EPX (eosinophil peroxidase): involved in, IEA
- LPO (lactoperoxidase): involved in, IEA
